Organism: Homo sapiens
Source: GeneSigDB
Tissue: Liver
Study organism: Human
Platform: Custom cDNA Array
Source paper: PMID 12618900, table11

Genes (20):
- PRKCB (protein kinase C beta)
- OAZ2 (ornithine decarboxylase antizyme 2)
- MSH2 (mutS homolog 2)
- CLU (clusterin)
- SEPTIN2 (septin 2)
- ABCG1 (ATP binding cassette subfamily G member 1)
- ADORA3 (adenosine A3 receptor)
- ITIH2 (inter-alpha-trypsin inhibitor heavy chain 2)
- NRG1 (neuregulin 1)
- FMR1 (fragile X messenger ribonucleoprotein 1)
- DAZAP2 (DAZ associated protein 2)
- ARMCX2 (armadillo repeat containing X-linked 2)
- RBL2 (RB transcriptional corepressor like 2)
- FOS (Fos proto-oncogene, AP-1 transcription factor subunit)
- MAP2K6 (mitogen-activated protein kinase kinase 6)
- BIRC3 (baculoviral IAP repeat containing 3)
- ITM2A (integral membrane protein 2A)
- EFNA1 (ephrin A1)
- INSIG1 (insulin induced gene 1)
- TAGLN2 (transgelin 2)

Signature: Liver_Li03_25genes
Table 1 Genes with differential expression between MHCC97-L and HCCLM3
